Organism: Homo sapiens
Source: DisGeNET, curated associations
Class: Experimental Model of Disease

Associated genes (108):
- ADRA1A (adrenoceptor alpha 1A): score 0.50; CTD; 1 papers
- ADRB3 (adrenoceptor beta 3): score 0.50; CTD; 1 papers
- FAS (Fas cell surface death receptor): score 0.50; CTD; 1 papers
- ATP2A2 (ATPase sarcoplasmic/endoplasmic reticulum Ca2+ transporting 2): score 0.50; CTD; 1 papers
- ATP2A3 (ATPase sarcoplasmic/endoplasmic reticulum Ca2+ transporting 3): score 0.50; CTD; 1 papers
- BAX (BCL2 associated X, apoptosis regulator): score 0.50; CTD; 1 papers
- BCL2 (BCL2 apoptosis regulator): score 0.50; CTD; 2 papers
- BCL2L1 (BCL2 like 1): score 0.50; CTD; 1 papers
- BDKRB1 (bradykinin receptor B1): score 0.50; CTD; 1 papers
- CASP3 (caspase 3): score 0.50; CTD; 1 papers
- CAT (catalase): score 0.50; CTD; 3 papers
- CAV1 (caveolin 1): score 0.50; CTD; 1 papers
- CYBA (cytochrome b-245 alpha chain): score 0.50; CTD; 2 papers
- CYBB (cytochrome b-245 beta chain): score 0.50; CTD; 1 papers
- CYP1A1 (cytochrome P450 family 1 subfamily A member 1): score 0.50; CTD; 1 papers
- ACE (angiotensin I converting enzyme): score 0.50; CTD; 1 papers
- EDN1 (endothelin 1): score 0.50; CTD; 2 papers
- FOXO3 (forkhead box O3): score 0.50; CTD; 2 papers
- GCK (glucokinase): score 0.50; CTD; 1 papers
- GPX1 (glutathione peroxidase 1): score 0.50; CTD; 1 papers
- GSR (glutathione-disulfide reductase): score 0.50; CTD; 1 papers
- HMOX1 (heme oxygenase 1): score 0.50; CTD; 4 papers
- ICAM1 (intercellular adhesion molecule 1): score 0.50; CTD; 3 papers
- IFNG (interferon gamma): score 0.50; CTD; 1 papers
- IGF1 (insulin like growth factor 1): score 0.50; CTD; 1 papers
- IL1B (interleukin 1 beta): score 0.50; CTD; 1 papers
- IL6 (interleukin 6): score 0.50; CTD; 1 papers
- INSR (insulin receptor): score 0.50; CTD; 2 papers
- PDX1 (pancreatic and duodenal homeobox 1): score 0.50; CTD; 1 papers
- IRS1 (insulin receptor substrate 1): score 0.50; CTD; 1 papers
- KCNJ11 (potassium inwardly rectifying channel subfamily J member 11): score 0.50; CTD; 1 papers
- LEP (leptin): score 0.50; CTD; 1 papers
- MMP9 (matrix metallopeptidase 9): score 0.50; CTD; 2 papers
- MPO (myeloperoxidase): score 0.50; CTD; 1 papers
- NOS2 (nitric oxide synthase 2): score 0.50; CTD; 2 papers
- NOS3 (nitric oxide synthase 3): score 0.50; CTD; 8 papers
- PCK1 (phosphoenolpyruvate carboxykinase 1): score 0.50; CTD; 1 papers
- PCSK2 (proprotein convertase subtilisin/kexin type 2): score 0.50; CTD; 1 papers
- PKLR (pyruvate kinase L/R): score 0.50; CTD; 1 papers
- PPARG (peroxisome proliferator activated receptor gamma): score 0.50; CTD; 3 papers
- PRKCD (protein kinase C delta): score 0.50; CTD; 1 papers
- PTGS2 (prostaglandin-endoperoxide synthase 2): score 0.50; CTD; 2 papers
- RELA (RELA proto-oncogene, NF-kB subunit): score 0.50; CTD; 1 papers
- CX3CL1 (C-X3-C motif chemokine ligand 1): score 0.50; CTD; 1 papers
- SLC2A2 (solute carrier family 2 member 2): score 0.50; CTD; 1 papers
- SLC2A4 (solute carrier family 2 member 4): score 0.50; CTD; 4 papers
- SLC9A3 (solute carrier family 9 member A3): score 0.50; CTD; 1 papers
- SOD1 (superoxide dismutase 1): score 0.50; CTD; 1 papers
- SOD2 (superoxide dismutase 2): score 0.50; CTD; 2 papers
- SREBF1 (sterol regulatory element binding transcription factor 1): score 0.50; CTD; 2 papers
- TGFB1 (transforming growth factor beta 1): score 0.50; CTD; 2 papers
- TIMP1 (TIMP metallopeptidase inhibitor 1): score 0.50; CTD; 1 papers
- TNF (tumor necrosis factor): score 0.50; CTD; 6 papers
- TNFRSF1A (TNF receptor superfamily member 1A): score 0.50; CTD; 1 papers
- TP53 (tumor protein p53): score 0.50; CTD; 1 papers
- UCP2 (uncoupling protein 2): score 0.50; CTD; 2 papers
- VEGFA (vascular endothelial growth factor A): score 0.50; CTD; 1 papers
- AOC3 (amine oxidase copper containing 3): score 0.50; CTD; 1 papers
- IRS2 (insulin receptor substrate 2): score 0.50; CTD; 1 papers
- PPARGC1A (PPARG coactivator 1 alpha): score 0.50; CTD; 1 papers
- SIRT1 (sirtuin 1): score 0.50; CTD; 2 papers
- FGF21 (fibroblast growth factor 21): score 0.50; CTD; 1 papers
- ACOX1 (acyl-CoA oxidase 1): score 0.30; CTD; 1 papers
- AGT (angiotensinogen): score 0.30; CTD; 3 papers
- STS (steroid sulfatase): score 0.30; CTD; 1 papers
- ATF3 (activating transcription factor 3): score 0.30; CTD; 1 papers
- CAV3 (caveolin 3): score 0.30; CTD; 1 papers
- CD68 (CD68 molecule): score 0.30; CTD; 1 papers
- CHRM2 (cholinergic receptor muscarinic 2): score 0.30; CTD; 1 papers
- CPT1A (carnitine palmitoyltransferase 1A): score 0.30; CTD; 1 papers
- CPT1B (carnitine palmitoyltransferase 1B): score 0.30; CTD; 1 papers
- NQO1 (NAD(P)H quinone dehydrogenase 1): score 0.30; CTD; 1 papers
- ESRRA (estrogen related receptor alpha): score 0.30; CTD; 1 papers
- ACSL1 (acyl-CoA synthetase long chain family member 1): score 0.30; CTD; 1 papers
- GPD2 (glycerol-3-phosphate dehydrogenase 2): score 0.30; CTD; 1 papers
- HK1 (hexokinase 1): score 0.30; CTD; 1 papers
- HSD11B1 (hydroxysteroid 11-beta dehydrogenase 1): score 0.30; CTD; 1 papers
- IAPP (islet amyloid polypeptide): score 0.30; CTD; 1 papers
- ID1 (inhibitor of DNA binding 1): score 0.30; CTD; 1 papers
- LEPR (leptin receptor): score 0.30; CTD; 9 papers
- MAP3K5 (mitogen-activated protein kinase kinase kinase 5): score 0.30; CTD; 1 papers
- MFGE8 (milk fat globule EGF and factor V/VIII domain containing): score 0.30; CTD; 1 papers
- MMP2 (matrix metallopeptidase 2): score 0.30; CTD; 1 papers
- MT-CO2 (mitochondrially encoded cytochrome c oxidase II): score 0.30; CTD; 1 papers
- MT-ND1 (mitochondrially encoded NADH dehydrogenase 1): score 0.30; CTD; 1 papers
- NEUROD1 (neuronal differentiation 1): score 0.30; CTD; 1 papers
- NKX6-1 (NK6 homeobox 1): score 0.30; CTD; 1 papers
- SERPINE1 (serpin family E member 1): score 0.30; CTD; 1 papers
- PAX6 (paired box 6): score 0.30; CTD; 1 papers
- PDK4 (pyruvate dehydrogenase kinase 4): score 0.30; CTD; 1 papers
- PFKM (phosphofructokinase, muscle): score 0.30; CTD; 1 papers
- PPARA (peroxisome proliferator activated receptor alpha): score 0.30; CTD; 3 papers
- PRKCA (protein kinase C alpha): score 0.30; CTD; 1 papers
- PRKCE (protein kinase C epsilon): score 0.30; CTD; 1 papers
- REN (renin): score 0.30; CTD; 1 papers
- S100A6 (S100 calcium binding protein A6): score 0.30; CTD; 1 papers
- CCL20 (C-C motif chemokine ligand 20): score 0.30; CTD; 1 papers
- SLC9A1 (solute carrier family 9 member A1): score 0.30; CTD; 1 papers
- SNAP25 (synaptosome associated protein 25): score 0.30; CTD; 1 papers
- TIMP2 (TIMP metallopeptidase inhibitor 2): score 0.30; CTD; 1 papers
- YWHAH (tyrosine 3-monooxygenase/tryptophan 5-monooxygenase activation protein eta): score 0.30; CTD; 1 papers
- S1PR4 (sphingosine-1-phosphate receptor 4): score 0.30; CTD; 1 papers
- AIFM1 (apoptosis inducing factor mitochondria associated 1): score 0.30; CTD; 1 papers
- S1PR2 (sphingosine-1-phosphate receptor 2): score 0.30; CTD; 1 papers
- S1PR5 (sphingosine-1-phosphate receptor 5): score 0.30; CTD; 1 papers
- GPAM (glycerol-3-phosphate acyltransferase, mitochondrial): score 0.30; CTD; 1 papers
- ACOT1 (acyl-CoA thioesterase 1): score 0.30; CTD; 1 papers
- NCF1 (neutrophil cytosolic factor 1): score 0.30; CTD; 2 papers

Disease: Diabetes Mellitus, Experimental
UMLS: C0011853
